# Beta CCP

Organism: Homo sapiens
Source: Probes & Drugs

Targets (20):
- GABRA2 (gamma-aminobutyric acid type A receptor subunit alpha2): biochemical pActivity 8.34
- GABRG3 (gamma-aminobutyric acid type A receptor subunit gamma3): biochemical pActivity 9.0
- SMN1 (survival of motor neuron 1, telomeric): biochemical pActivity 4.55
- GABRB3 (gamma-aminobutyric acid type A receptor subunit beta3): biochemical pActivity 9.0
- MAPT (microtubule associated protein tau): biochemical pActivity 4.47
- GABRA6 (gamma-aminobutyric acid type A receptor subunit alpha6): biochemical pActivity 9.0
- GABRA3 (gamma-aminobutyric acid type A receptor subunit alpha3): biochemical pActivity 8.34
- GABRD (gamma-aminobutyric acid type A receptor subunit delta): biochemical pActivity 9.0
- GABRB1 (gamma-aminobutyric acid type A receptor subunit beta1): biochemical pActivity 8.34
- GABRA4 (gamma-aminobutyric acid type A receptor subunit alpha4): biochemical pActivity 8.34
- GABRE (gamma-aminobutyric acid type A receptor subunit epsilon): biochemical pActivity 9.0
- GABRA5 (gamma-aminobutyric acid type A receptor subunit alpha5): biochemical pActivity 9.0
- GABRQ (gamma-aminobutyric acid type A receptor subunit theta): biochemical pActivity 9.0
- FFP: biochemical pActivity 4.05
- GABRA1 (gamma-aminobutyric acid type A receptor subunit alpha1): biochemical pActivity 8.15
- GABRP (gamma-aminobutyric acid type A receptor subunit pi): biochemical pActivity 9.0
- ALDH1A1 (aldehyde dehydrogenase 1 family member A1): biochemical pActivity 4.55
- GABRG2 (gamma-aminobutyric acid type A receptor subunit gamma2): biochemical pActivity 8.34
- GABRB2 (gamma-aminobutyric acid type A receptor subunit beta2): biochemical pActivity 9.0
- GABRG1 (gamma-aminobutyric acid type A receptor subunit gamma1): biochemical pActivity 9.0
